G protein-coupled glutamate receptor signaling pathway
Bos taurus, Gene Ontology annotations

A G protein-coupled receptor signaling pathway initiated by glutamate binding to its receptor on the surface of a target cell, and ending with the regulation of a downstream cellular process.

Identifier: GO:0007216
Synonyms: G-protein coupled glutamate receptor signaling pathway; metabotropic glutamate receptor signaling pathway; metabotropic glutamate receptor signalling pathway
Parent terms: is a G protein-coupled receptor signaling pathway; is a glutamate receptor signaling pathway
Child terms with annotated genes: adenylate cyclase-inhibiting G protein-coupled glutamate receptor signaling pathway (7); phospholipase C-activating G protein-coupled glutamate receptor signaling pathway (2)
Aspect: biological process
Evidence codes: IBA biological aspect of ancestor; IEA electronic annotation

Genes annotated directly (8):
- GRM6 (glutamate metabotropic receptor 6): involved in, IBA; IEA
- GRM4 (glutamate metabotropic receptor 4): involved in, IBA
- GRM8 (glutamate metabotropic receptor 8): involved in, IBA
- GRM5 (glutamate metabotropic receptor 5): involved in, IBA; IEA
- HOMER1 (homer scaffold protein 1): involved in, IEA; IBA
- HOMER3 (homer scaffold protein 3): involved in, IEA; IBA
- GRM2 (glutamate metabotropic receptor 2): involved in, IBA; IEA
- VASP (vasodilator stimulated phosphoprotein): involved in, IBA

Genes annotated directly: involved in, IEA (5):
- FYN (FYN proto-oncogene, Src family tyrosine kinase)
- GRIK3 (glutamate ionotropic receptor kainate type subunit 3)
- GRM3 (glutamate metabotropic receptor 3)
- HOMER2 (homer scaffold protein 2)
- TRPM1 (transient receptor potential cation channel subfamily M member 1)

Further genes annotated to more specific terms (2):
GRM7 GRM1
